Organism: Mus musculus
Source: Gene Ontology annotations
Aspect: biological process
Evidence codes: IDA direct assay; IEA electronic annotation; IMP mutant phenotype; ISO sequence orthology; ISS sequence or structural similarity

Genes annotated directly (8):
- Arf6 (ARF GTPase 6): involved in, IMP (occurs in keratinocyte; occurs in focal adhesion) PMID:25490267
- Dusp3 (dual specificity phosphatase 3 (vaccinia virus phosphatase VH1-related)): involved in, ISO
- Iqsec1 (IQ motif and Sec7 domain 1): involved in, IMP (occurs in keratinocyte; occurs in focal adhesion) PMID:25490267
- Map4k4 (mitogen-activated protein kinase kinase kinase kinase 4): involved in, IMP (occurs in keratinocyte; occurs in focal adhesion) PMID:25490267
- Mapre2 (microtubule-associated protein, RP/EB family, member 2): involved in, IMP (occurs in keratinocyte; occurs in focal adhesion) PMID:25490267
- Pak4 (p21 (RAC1) activated kinase 4): involved in, ISS; IEA; ISO
- Pik3r1 (phosphoinositide-3-kinase regulatory subunit 1): involved in, IDA PMID:11038173
- Rhou (ras homolog family member U): involved in, ISS; IEA; ISO

GO term: positive regulation of focal adhesion disassembly
Any process that activates or increases the frequency, rate or extent of disaggregation of a focal adhesion into its constituent components.
Identifier: GO:0120183
Parent terms: is a regulation of focal adhesion disassembly; is a positive regulation of cell-substrate junction organization
Regulates: positively regulates focal adhesion disassembly
